Organism: Candida tropicalis MYA-3404
Source: Gene Ontology annotations
Aspect: molecular function
Evidence codes: IEA electronic annotation

Genes annotated directly (1):
- CTRG_01088 (arginyltransferase): enables, IEA

GO term: arginyl-tRNA--protein transferase activity
Catalysis of the reaction: an N-terminal L-alpha-aminoacyl-[protein] + L-arginyl-tRNA(Arg) = H+ + N-terminal L-arginyl-L-amino acid-[protein] + tRNA(Arg).
Identifier: GO:0004057
Synonyms: arginyl-tRNA protein transferase activity
Parent terms: is a aminoacyltransferase activity; is a catalytic activity, acting on a protein; is a catalytic activity, acting on a tRNA
